Factor: ZIC5 (Zic family zinc finger 5)
Organism: Homo sapiens
Source: ChIP-Atlas target genes
Method: ChIP-seq peaks within 5 kb of the transcription start site, averaged over public experiments; at most 1,000 genes are listed

Genes ranked by mean peak score (1000):
BRWD1, TMSB10, IRF9, MTRNR2L2, MSH3, DHFR, MED30, CARS2, GINS4, HLTF, TDRD7, NME9, MLX, COASY, MTRNR2L8, DYNLL2, EDAR, THEM4, ARHGAP22, MYO10, ACADS, ESCO1, PRDM11, RGPD2, RGPD1,
DNASE2, TFRC, RAB26, SYNRG, JARID2, AKT2, TBPL1, GRB2, PGM2, MTRNR2L1, MTF2, ASL, SPAG4, BLOC1S5, BRSK2, SNCG, MMRN2, CCDC150, AHNAK2, LOC101928764, CABLES2, CLPTM1L, GSPT1, COIL, SPHK1,
PMF1-BGLAP, PMF1, TIGIT, PPP1R14B, PLCB3, FKBP2, PIK3R3, BCL2L11, SPATA2L, TOMM20L, SUV39H2, SBSPON, CPEB2, TPGS1, SHBG, SAT2, ZSWIM7, TTC19, PNKD, AAAS, ABCC2, RXRA, MYCL, TMEM250, DHRS12,
LGR4, OAT, HSD11B2, TBXAS1, HIPK2, LLGL2, WNT16, ELOVL3, WDR18, LRRFIP2, ETV5, FGFRL1, TMEM50B, CAMTA1, NEDD1, ABCC10, SRSF2, MFSD11, STOML1, PML, MTRNR2L9, UNC13D, PKN3, USP32, MMP15,
HACD3, ZNF721, PIGG, PSMD6, CLUH, KIF13B, R3HDM2, INHBC, SH3RF2, UNK, H3-3B, ANKRD13D, ARHGAP27, TRMT1, NACC1, HS6ST1, CYBA, CSNK1G2, THYN1, ACAD8, PPP3R1, SLC35F6, APC2, RIPK2, PSCA,
MROH1, CBX4, NF2, MMAA, ZNF839, SSBP4, NUAK1, MICOS13, HSD11B1L, PDXDC1, ZSWIM4, TRMU, CEMIP2, TESK2, KCNQ1, PMAIP1, TMEM116, ERP29, EPN2, CHD5, NPAS4, TUSC2, HYAL2, ASPNAT, LNPEP,
MT1F, DNAJB2, PPP1R13L, POLR1G, TSNAXIP1, RANBP10, CDC25B, NOTUM, TMEM54, GYPC, SEPTIN5, VAV2, NCAPH2, LMF2, ZFAND6, HDAC1, METRN, S100A4, S100A3, ZNF319, USB1, GLB1L2, WIZ, RFX3, TMC8,
TMC6, ELFN2, SPIRE2, LRRC8B, BRI3, ALS2, UHRF1, ROBO3, SCAF1, RRAS, ASAP1, STK32C, LRRC27, SSNA1, ANAPC2, NHSL3, SEPTIN3, LIMK1, HADHB, HADHA, TSLIG3C, GRHL1, BAMBI, RTN4RL2, FAM47E-STBD1,
FAM47E, PLD1, TMEM268, MCF2L, TRIM2, TNRC18, ELF2, HIVEP1, KLF13, VASH1, TRMT112, PRDX5, SEC14L1, GP1BB, TES, AGO1, MT1B, LIN7B, C19orf73, THTPA, ETV4, PTP4A2, FBXW5, C8G, ZMAT5,
UQCR10, SLC29A2, NOLC1, PLK4, TRAPPC10, GGNBP2, VARS1, CHD1L, SPATA4, NFATC1, SMIM10L2A, VPS36, LRRD1, CKAP2, CCDC107, CAPNS1, PPM1K, UBALD1, ZNF706, DLX4, BATF3, BCL11A, TGFB1, FLT3LG, NDUFAF6,
SMARCA4, NUCKS1, FOXL1, ST6GALNAC2, SCNN1G, RAB3IP, RUSC1, OTOF, CIMIP2C, CHAC1, ROCK2, MYLK2, NBEA, MRPL40, HIRA, ANKRD17, SOWAHC, SEPTIN10, SLC33A2, GPT, DDX3X, MXD4, TOB2, NFYC, AFDN,
ADAP1, LUC7L2, FMC1-LUC7L2, FMC1, MMP17, SLC37A1, ACAD9, DOCK8, KHSRP, RGS9, SLC35B1, TMEM92, SCMH1, ANXA6, ANKRD46, ING5, MAMSTR, GPR137, BAD, DNAJC22, WDR27, C6orf120, MBD1, SETD2, AGTPBP1,
MRPL4, SLC4A2, CDK5, TRIM8, ATP5F1A, TBC1D22A, NAA16, MTRF1, PROB1, MZB1, VSIR, OPTN, CCDC3, TAGLN2, WHR1, DXO, ABTB1, TJP3, COMMD6, NOC3L, VARS2, SLC11A2, RNASEH2B, FOXN3, SOX18,
METTL2A, CTDSP1, PROSER2, HES4, SIRPA, MEMO1, PFKFB3, JADE1, NAPA, VPS37B, TMT1B, AKT3, BRPF1, KANK2, BRD10, ASF1B, PLEC, LLPH, SP7, ZDHHC9, HAGH, FAHD1, MTSS2, DDI2, CDK5R1,
PACSIN2, SECTM1, RNF130, CD320, GPBP1, MYD88, FXYD2, DSCAML1, ACAA1, CTCF, GATB, COL17A1, ZC3H6, TBC1D12, EXOC2, CCDC137, CBFB, BBS2, WASF3, POLR3F, DZANK1, ADORA2B, MNT, LRRC8A, KYAT1,
ETV6, LYPD2, KMT2A, PTMS, UBL4A, SLC10A3, COMTD1, CARHSP1, GPR160, RUSF1, FYN, CCDC71L, KIFC3, C2CD4A, GCK, ABRACL, SETDB1, KIF11, COTL1, YAP1, REEP6, PCSK4, ANXA5, FOSL1, RPL7,
RDH10, BAHCC1, SH2B3, ORC2, RAVER1, GRHL3, USP10, NEMF, IL27, VGF, KLF11, GAS2L1, PRDM10, MTRNR2L10, ZHX1-C8orf76, ZHX1, BCL2L1, MTRR, FASTKD3, DNAAF2, CBX8, C15orf61, DGKH, KLHL29, HCFC2,
GLT8D2, GLIS1, SLC4A8, GALNT6, GABBR1, CTDP1, ENOSF1, FGF2, WEE1, THAP1, LMNB1, PICALM, MNX1, ZNF668, ZNF646, DBN1, PAQR5, PHF12, TUBG1, RETREG3, DUSP4, LHX4, ZFP36L2, PCGF1, LBX2,
IKBIP, APAF1, ALDH3A1, SLBP, XRCC2, HLA-DPA1, ENDOG, C20orf204, ITM2C, GNAI2, CBX2, NFKB2, MIDN, DDX60, ZNF496, WDFY2, PPP1R14C, CAV1, STRBP, ZBTB7B, AKTIP, IGFBP1, MAFA, DAGLA, RNF139,
PITPNM1, AZU1, SRCIN1, SLC16A10, LRP3, MAP3K5, OSGIN2, DLL4, NCOA4, MMP28, PHF19, ZNF398, BZW2, ANKMY2, HSF1, BOP1, PLSCR1, OTOS, IL17D, COPS9, DRAP1, C11orf68, WDR35, MAFG, B3GALT5,
PNPLA3, IBA57, PDE4A, HPS6, RAB5IF, TOR1B, GEM, RBM38, RD3, PIKFYVE, HACD2, UNC93B1, ALDH3B1, NR6A1, PGK1, VWA8, HSPA5, SPI1, COL23A1, NR1D2, NKIRAS1, LMNTD1, JMJD1C, BAZ1B, STX11,
OTUD1, GNAS, TEX10, NAA35, LIG4, ABHD13, ZNF286A, SEPTIN11, TMEM120A, RER1, MORN1, RIN3, PIH1D2, NKAPD1, IL6R, TRIP13, BRD9, HDAC9, GOPC, AK4, IGSF11, RNASEK, BACC1, PRKAG2, FGF19,
SMN2, SMN1, TSC22D4, PXT1, NYAP1, KCTD20, MXI1, HERC2, DCAF7, POFUT3, HSBP1L1, BIK, PHF8, FOXN4, KLK10, EXOSC3, RAB30, EVPL, FAM117B, ITGB3, APOA1, VAPA, SIRT2, SFN, NFKBIB,
FUNDC2, F8, TGIF2-RAB5IF, TGIF2, KDSR, TBL1XR1, JAG2, RNF38, NKX1-2, INS, GATA3, NAMPT, LRP5L, NHERF1, SNX14, NHERF2, NPW, MED11, EXOSC8, ALG5, IRF2BPL, ARNT2, GFUS, RNF41, NABP2,
SKIC3, RASL11B, ARSK, PRSS12, RNF103-CHMP3, RMND5A, PELI3, FECH, ROM1, EML3, TYRO3, GGH, SNX25, LTBP3, UNC45A, HDDC3, SELENOM, NKX6-1, DLG4, ACADVL, PPP6R2, TYMP, SCO2, UGT8, LITAF,
FAM20C, CUX1, ITGB1, CASTOR1, VGLL4, EIF2S1, ATP6V1D, NRG1, EXOC6B, NEUROG2, CERK, PTPRG, SUCLG2, TUFM, SH2B1, TMEM187, NCDN, KIAA0319L, HCFC1, AGRN, SORBS1, DUX4, METTL14, EMILIN2, CENPVL2,
CENPVL1, ADM, SLCO4A1, SH3BP2, CXCL3, WBP2, NR4A1, LZTS2, CCDC182, TRIAP1, IRX4, TCEAL8, ZNF83, FAM76B, CEP57, CRCP, PRKCQ, USP30, ZBTB42, FAAP20, NAA10, STX8, CFAP52, LRRCC1, UBTF,
MAP3K10, MTCL1, SPAG7, ABR, SPATA6L, PLPP6, ID2, INIP, TEFM, PFDN2, NIT1, MICALL2, SPINDOC, SLC39A7, RXRB, HSD17B8, LEPROT, LEPR, FAM204A, UBFD1, EARS2, RNF11, NFATC3, FAM120C, OAF,
GSTP1, TCP11L1, USP53, NIT2, ZGPAT, ARFRP1, TBX21, SMAD7, MARCHF6, ATP1B3, PROZ, RPL7A, MED22, MAT2A, HEY1, RCOR2, PPARGC1B, KCNH1, HELLS, FBXO4, CSPP1, COPS5, SAMD11, NT5DC3, STAT5B,
FLAD1, TXN, HELZ2, CRK, SYNGR3, WDR45B, LPIN1, POU2F1, MAPRE3, LDLR, CHD4, ASB1, RRAD, TCFL5, CSTB, CCDC71, TMIE, ALS2CL, AMZ2, IFITM1, RP9, RAPGEFL1, RHOB, ANP32A, PGGT1B,
CBR3, VOPP1, PUSL1, ACAP3, MTA1, IRF3, BCL2L12, SYCN, NCCRP1, GSN, SPRY4, FIGNL1, TRNT1, TMEM256, RASA3, NLGN2, DDRGK1, GSE1, MIF, RMND5B, TRIM46, KRTCAP2, METTL2B, SHLD2, GLUD1,
HECTD1, C3orf52, CLDN2, ACTN1, SNX18, SMC3, NADSYN1, DHCR7, PHYKPL, NUDT3, ADCK5, DCUN1D5, MAP3K13, DVL1, PAIP1, VWA1, MYBPC2, CDKN2A, SLC39A10, GMEB2, ADAMTS10, CXCL2, DST, INPPL1, DDIT4,
AP1S1, PLAA, IFT74, NUP54, HYI, LIMS1, PPIL2, TXNDC12, BTF3L4, MBD6, DDIT3, OSGIN1, LAMTOR1, USP48, SHB, DNAJC28, THBS1, INAFM2, RPS21, BSPRY, MTUS1, LRRC56, HRAS, TRIP6, CEBPG,
ZNF655, LAMB1, LSP1, FMO1, FUT7, LINC02908, ABCA2, LAMA5, CELSR1, MAPK13, THAP4, ATG4B, CDK3, FNDC3B, MDM4, NCOA1, IDUA, SHFL, TTBK2, SEPHS2, COL7A1, CDC37, ETNK2, DGLUCY, CRACDL,
WDSUB1, GFI1, PEX16, LARGE2, ZBTB7C, ZFYVE26, RAD51B, SIAH2, TP53I11, ADNP2, REEP5, MYO6, MON1A, MCL1, SCRN1, PTPRS, SLC25A1, RMDN1, MYLIP, NOXO1, GFER, FNDC1, SBNO2, FDX1, ZDHHC23,
ATP7A, QTGAL, WAC, SLC5A8, N4BP1, IFITM3, GCH1, MSRB1, HBP1, FRAS1, FYRD1, DIRAS1, SULT6B1, SETD7, ECHDC2, ATP6V0E2, ATP2A3, PA2G4, CDC34, BEND6, RASA4, BCAR3, C2orf72, MED13, HNRNPA2B1,
CBX3, IER5L, RARB, ITPK1, LOXL4, GRIN3B, IFITM2, SRA1, GNL3L, BAZ1A, PFN3, BTBD2, TAF1C, ATAD3A, ADAD2, ACVR1B, THRA, HES1, BIRC5, TIMCC, CHST1, MRPL34, DDA1, AGAP1, ABHD8,
AHRR, MTCH2, FKBP8, CDC20B, SLC6A6, PHGR1, DISP2, TSEN34, MBOAT7, SNAPC4, ORMDL3, MRPS15, FOXJ3, ASAP2, LTN1, SPTB, FGFR1, CNOT3, CERCAM, KCNIP3, CRABP1, PABPC1, P4HA3, FRG2, RAD51D,
FNDC8, DHDH, MYO18A, ITFG2, KEAP1, FCHO2, PPP2R2C, OVOL2, TRAF4, CNR2, VEZF1, SORBS3, DNAI3, BDH1, VPS4A, LSM14B, SLC25A10, GTSF1, SLC25A42, DNAJC16, CASP9, SURF4, ARTN, TRIM52, KLHL15,
MRPL1, XPO7, UBTD2, EFNA2, ZIC5, CXADR, SYNE4, ALKBH6, ZC3H7A, IQGAP2, TUBB4A, NINL, MLST8, RBX1, ACTB, SEMA4B, ELMO1, SLC20A1, MLLT6, SURF6, TSKU, DNAJC5, SMNDC1, HOMER3, COL9A3
